# mesenchyme derived from head mesoderm

Organism: Mus musculus
Source: Alliance of Genome Resources curated wild-type expression
Aspect: anatomical structure

Genes expressed here (50):
- Fgf8 (fibroblast growth factor 8): (TS11, RNA in situ) PMID:19619645
- Dlx5 (distal-less homeobox 5): (TS19, RT-PCR) PMID:29852132; (TS20, RT-PCR) PMID:29852132
- Smad9 (SMAD family member 9): (TS20, western) PMID:29852132
- Crkl (Crk like proto-oncogene, adaptor protein): (TS17, RNA in situ) PMID:32041892
- Rarb (retinoic acid receptor, beta): (TS14, RNA in situ) PMID:1849812
- Foxc2 (forkhead box C2): (TS15, RNA in situ) PMID:9409679
- Bmp7 (bone morphogenetic protein 7): (TS12, RNA in situ) PMID:10079236
- Lmx1b (LIM homeobox transcription factor 1 beta): (TS20, RT-PCR) PMID:29852132
- Axin2 (axin 2): (TS20, RT-PCR) PMID:29852132
- Zic1 (zinc finger protein of the cerebellum 1): (TS19, RNA in situ) PMID:26340333
- Pdgfra (platelet derived growth factor receptor, alpha polypeptide): (TS15, RNA in situ) PMID:17442300
- Notch1 (notch 1): (TS11, RNA in situ) PMID:8645602
- Mapk14 (mitogen-activated protein kinase 14): (TS20, western) PMID:29852132
- Foxl2 (forkhead box L2): (TS17, knock-in reporter) PMID:38517962; (TS15, knock-in reporter) PMID:38517962; 1 more
- Tbx1 (T-box 1): (TS15, RNA in situ) PMID:17442300; (TS13, RNA in situ) PMID:17442300
- Prickle1 (prickle planar cell polarity protein 1): (TS14, RNA in situ) PMID:14516664
- Pitx2 (paired-like homeodomain transcription factor 2): (TS13, RNA in situ) PMID:9347917; (TS13, RNA in situ) PMID:15475956
- Msx2 (msh homeobox 2): (TS20, RNA in situ) PMID:17693062; (TS20, RT-PCR) PMID:29852132
- Dkk1 (dickkopf WNT signaling pathway inhibitor 1): (TS12, RNA in situ) PMID:17127040
- Ptk7 (PTK7 protein tyrosine kinase 7): (TS12, immunohistochemistry) PMID:20704721
- Crabp1 (cellular retinoic acid binding protein I): (TS14, RNA in situ) PMID:1849812
- Mapk3 (mitogen-activated protein kinase 3): (TS20, western) PMID:29852132
- Gsc (goosecoid homeobox): (TS12, RNA in situ) PMID:17127040; (TS12, knock-in reporter) PMID:17127040; 2 more
- Mapk1 (mitogen-activated protein kinase 1): (TS20, western) PMID:29852132
- Gli1 (GLI-Kruppel family member GLI1): (TS20, RT-PCR) PMID:29852132
- Smad1 (SMAD family member 1): (TS20, western) PMID:29852132
- Rbp1 (retinol binding protein 1, cellular): (TS14, RNA in situ) PMID:1849812
- Thbd (thrombomodulin): (TS13, knock-in reporter) PMID:8681807; (TS11, knock-in reporter) PMID:8681807
- Efna1 (ephrin A1): (TS15, RNA in situ) PMID:16466970
- Six1 (sine oculis-related homeobox 1): (TS13, RNA in situ) PMID:7720577
- Shh (sonic hedgehog signaling molecule): (TS13, immunohistochemistry) PMID:7671817; (TS12, immunohistochemistry) PMID:7671817; 1 more
- Adamts9 (ADAM metallopeptidase with thrombospondin type 1 motif 9): (TS15, RNA in situ) PMID:15939373
- Dach1 (dachshund family transcription factor 1): (TS15, RNA in situ) PMID:9915577
- Smad5 (SMAD family member 5): (TS20, western) PMID:29852132
- En1 (engrailed 1): (TS20, RT-PCR) PMID:29852132
- Msx1 (msh homeobox 1): (TS20, RT-PCR) PMID:29852132
- Bmp5 (bone morphogenetic protein 5): (TS12, RNA in situ) PMID:10079236
- Crk (Crk proto-oncogene, adaptor protein): (TS17, RNA in situ) PMID:32041892
- Ctnnb1 (catenin beta 1): (TS20, western) PMID:29852132
- Snai1 (snail family zinc finger 1): (TS15, RNA in situ) PMID:17442300; (TS13, RNA in situ) PMID:17442300
- Hipk2 (homeodomain interacting protein kinase 2): (TS15, RNA in situ) PMID:16537918
- Ahnak (AHNAK nucleoprotein): (TS13, immunohistochemistry) PMID:14516657
- Lingo3 (leucine rich repeat and Ig domain containing 3): (TS15, RNA in situ) PMID:18297755
- Runx2 (runt related transcription factor 2): (TS20, RT-PCR) PMID:29852132; (TS19, RT-PCR) PMID:29852132
- Hoxa3 (homeobox A3): (TS15, RNA in situ) PMID:11784044
- Bmp4 (bone morphogenetic protein 4): (TS17, RNA in situ) PMID:17693062
- Gal (galanin and GMAP prepropeptide): (TS17, immunohistochemistry) PMID:19263439
- Rarg (retinoic acid receptor, gamma): (TS14, RNA in situ) PMID:1849812
- Twist1 (twist basic helix-loop-helix transcription factor 1): (TS15, RNA in situ) PMID:17442300; (TS13, RNA in situ) PMID:17442300; 1 more
- Rara (retinoic acid receptor, alpha): (TS14, RNA in situ) PMID:1849812

Further genes annotated to more specific terms (2):
Cxcr4, Lbx1

Identifier: EMAPA:16099
Parent terms: part of head mesenchyme
Child terms with annotated genes: mesenchyme derived from somites 01-04 (2)
